Organism: Xenopus tropicalis
Source: Alliance of Genome Resources disease annotations
Evidence codes: IEA electronic annotation

Associated genes (1):
- lmna (lamin A/C): implicated via orthology, IEA based on LMNA (Hsa)

Disease: mandibuloacral dysplasia type A lipodystrophy
A mandibuloacral dysplasia that has material basis in homozygous or compound heterozygous mutation in the gene encoding lamin A/C (LMNA) on chromosome 1q22 and that is characterized by growth retardation, craniofacial anomalies with mandibular hypoplasia, skeletal abnormalities with progressive osteolysis of the distal phalanges and clavicles, and pigmentary skin changes. The lipodystrophy is characterized by a marked acral loss of fatty tissue with normal or increased fatty tissue in the neck and trunk.
Identifier: DOID:0081128
Synonyms: Craniomandibular Dermatodysostosis; lipodystrophy type A associated with mandibuloacral dysplasia; MADA; mandibuloacral dysplasia with type A lipodystrophy; mandibuloacral dysplasia with type A lipodystrophy, atypical
Parent terms: is a mandibuloacral dysplasia; is a lipodystrophy; is a Acro-Osteolysis
